CCDC140 (Homo sapiens): relations recorded in MSigDB transcription factor motif sets

CCDC140 has its expression controlled by ALX4; CREB1; FOXL1; FOXN1; GATA1; HSF1; IRF1; IRF8; MEF2A; NF1; NR3C1; PAX2; PTF1A; SMAD3; SREBF1; TBP; TCF3; TLX2; ZEB1.